Organism: Aspergillus nidulans FGSC A4
Source: Gene Ontology annotations
Aspect: biological process
Evidence codes: IDA direct assay; IEA electronic annotation

Genes annotated directly (3):
- ANIA_00218 (anion exchange family protein): involved in, IEA
- ANIA_02251 (protein BEST1): acts upstream of or within, IDA PMID:21596151
- ANIA_04904 (anion exchange family protein): involved in, IEA

Further genes annotated to more specific terms (8):
- ANIA_02132 (FluC/FEX family fluoride channel)
- ANIA_02308 (chloride channel protein)
- ANIA_02730 (sulfate permease sB)
- ANIA_04402 (porin)
- ANIA_04478 (putative cation chloride cotransporter)
- ANIA_06107 (chloride channel protein clcA)
- ANIA_06311 (chloride channel protein)
- ANIA_06909 (protein BEST2)

GO term: monoatomic anion transport
The directed movement of a monoatomic anion, into, out of or within a cell, or between cells, by means of some agent such as a transporter or pore. Monatomic anions (also called simple anions) are negatively charged ions consisting of exactly one atom.
Identifier: GO:0006820
Parent terms: is a monoatomic ion transport
Child terms with annotated genes: chloride transport (7); monoatomic anion transmembrane transport (9)
